# periventricular stratum of the VAP

Organism: Mus musculus
Source: Enrichr library Allen Brain Atlas
Set type: genes expressed above or below the brain average in a brain structure
Resource: http://www.brain-map.org/

Up-regulated or higher (301):
Grp A1cf Abhd14b Abhd16a Acss3 Acvr2a Ak5 Akirin1 Aldh18a1 Aldh6a1 Alg6 Ambra1 Ankfn1 Ankmy2 Apex2 Arl4a Armc8 Armc9 Arr3 Ascc2 Ascl2 Astl Atad2b Atoh8 Bcat2
Bhlhb9 Blcap Bmp4 Brpf3 Btbd9 Btla C10ORF35 C11ORF65 C12ORF66 C4ORF26 C4ORF33 Cables1 Cacna1b Calml4 Casp3 Catsperb Cav2 Cby3 Cd19 Cd6 Cd68 Cdc14b Cdh4 Cebpa Cetn2
Chchd6 Chst4 Cldn9 Cmbl Cmtm4 Cnih3 Col23a1 Cops8 Cox6b2 Cpne2 Cpsf3 Cpt1c Cr1l Crim1 Csrnp2 Cyp8b1 Ddx39a Dkk1 Dnajb12 Dus4l E2f3 E2f7 Eed Efna3 Efs
Egfl8 Egln2 Eml6 Erap1 Ercc4 Esr1 Exosc7 Fam120c Fam149b Fam162a Fam76a Fancg Fat1 Fbf1 Fbxl21 Fbxl6 Fem1a Fgf2 Fgr Foxd1 Fsd2 Gas1 Gdf5 Glod4 Gmeb1
Gmip Gmpr2 Gnpat Gosr1 Gps2 Grhl1 Grpr Gtf2h4 Haus8 Hdac1 Hdgf Hic1 Hif1a Hinfp Hint2 Hoxc11 Hoxd4 Ift56 Iho1 Ikbkb Il17d Ilf2 Ilkap Insig2 Ipo13
Itga2b Elk1 Elk3 Kcnmb3 Kcnv2 Kctd4 Kctd6 KIAA1598 Kl Kptn L2hgdh Lag3 Ldaf1 Lhx2 Lima1 Lime1 Llgl2 Lman2l Lmo7 LOC728637 Lpcat3 Lpl Lrp1b Lrriq1 Lrrn2 Lrrn4cl
Lsm14b Ltbp4 Luzp2 Lypd1 Mael Mamstr Mapk3 Mapkapk2 Mbtd1 Mdc1 Hgf Mindy4 Mkln1 Mmadhc MORC2 Moxd1 Mpdz Mphosph6 Mrps31 Mrps5 Mxd4 Myh11 Myog Negr1 Neo1
Nkain2 Nle1 Nr2f1 Nudt14 Ocrl Odad3 Or11h6 Otof Otx2 Pak3 Pcgf6 Pcif1 Pde11a Pde9a Pex5 Picalm Pik3r5 Pip5k1b Pltp Poc1a Podnl1 Pole2 Polr3h Ppan Ppp1r15b
Ppp6c Prelid3b Prkag2 Prpf39 Pth2r Ptrh2 Ptx3 Pyy Rab27a Rab43 Rad18 Rbck1 Rbm14 Riok3 Rnf121 Rnf138 Rps6ka2 Rps6ka5 Rxrg Scn11a Sdk1 Sec16a Sfswap Sh3bp1 Shisa4
Siglecg Six1 Slc17a4 Slc22a1 Slc22a14 Slc30a4 Slc30a7 Slc31a1 Slc35a4 Slc9a2 Slc9a4 Slx4 Smoc1 Smpd4 Sox12 Spem1 Spink5 Spink8 Spryd4 Ssh1 Ssr3 Stom Syce3 Taf6 Tasp1
Tbc1d19 Tbcd Tbl1x Tceal9 TCTE3 Tctn2 Tex10 Tfdp1 Thap2 Thbs3 Thra Tmem237 Tmem247 Tmem72 Tmem9 Tmlhe Tnn Tomm6 Top2b Trhr Trim24 Trpc7 Trpm3 Tspan33 Ttc28
Tut1 Txndc15 Ube2q1 Ubiad1 UGT1A3 UGT2B10 Usp10 Usp24 Wfdc2 Wrap53 Wtip Xpo7 Xrcc6 Yme1l1 Zbtb10 Zc3h14 Zfp316 Zfp346 Zfp593 Zfp697 Zfp830 ZNF226 ZNF280B ZNF777 Zxdc

Down-regulated or lower (300):
Actr5, Acyp2, Adam11, Adamtsl4, Adipor2, Adora3, Adss1, Agtrap, Ahnak, Akap12, Anxa5, Apeh, Apln, Apol6, Arhgef10, Arhgef10l, Asb1, Asb10, Aspa, Auh, Avil, Avl9, B3gat3, Bean1, Best1,
C17ORF89, C1ql4, C20ORF141, C2ORF88, C3ORF20, C6ORF118, C9ORF69, Capn2, Casp9, Casq2, Ccdc120, Cd3g, Cdh20, Cdr2l, Chchd1, Chrna9, Chtf18, Clcn7, Clcnkb, Cldn11, Clec5a, Clic4, Clpb, Cntn2, Col11a2,
Col15a1, Colec11, Coro6, Coxfa4l2, Cpeb2, Cpxm1, Cryba4, Csrp1, Cst8, Cthrc1, Ctps1, Cxcl3, Cyb5d1, Cyp27a1, Cyth4, Dck, Dennd4b, Deptor, Dkk4, Dmbx1, Dmp1, Dnajc5b, Dnmt3b, Dscam, Dtwd2,
Eef1akmt2, En1, Endog, Enpep, Enpp4, Enpp6, Eri1, Ermp1, Ern1, Esrrg, Esyt1, Fa2h, Fads6, FAM127A, Fam170b, Fastkd3, Fbxo3, Fbxo32, Fgf18, Fkbp11, Flt3, Fndc5, Fnip2, Frs3, Fxyd4,
G6pdx, Gatm, Gbe1, Gemin7, Gjb6, Gjc3, Glra1, Gnb3, Golgb1, Gp2, Gpr139, Gramd2b, Grhl2, Grhpr, Grid2ip, Grip2, Gsr, Hapln2, Has2, Hcn2, Hcn3, Hcn4, Hhatl, Hivep1, Hjv,
Icmt, Incenp, Ing1, Inpp5a, Insl6, Ints12, Itfg2, Itga3, Itgb1, Itih3, Kbtbd3, Kcnh2, Kcnh6, Kcnh8, Kcnj8, Kcnk15, Kctd8, Kdelr2, Klhl1, Klhl25, Klhl8, Klk6, Kntc1, Krt81, Kyat1,
Lctl, Ldlrad3, Lgi3, Lingo4, Lipf, LOC101928991, LOC102723899, Lpar1, Lrig1, Lrrtm2, Ly6g5c, Map3k8, Map4k2, Mapk12, Marveld3, Mc3r, Mcc, Mill2, Minar1, Mmel1, Mmgt1, Mmp7, Mog, Mrgprg, Mul1,
Myl9, Myo10, Myo1d, Nbas, Ndufb5, Nkiras1, Nol7, Nova1, Nr1h2, Nrip2, Nsmaf, Nt5c3, Ntn4, Nudcd1, Nxph4, Ociad1, Odf4, Opalin, Or10q1, Or52b4, OR7A17, Osbpl7, Oxa1l, P2rx5, Pacsin3,
Padi2, Pank2, Pcdhb8, Pdcl2, Pex13, Pex7, Pgghg, Phactr4, Pigh, Pip5kl1, Pla2g6, Plaat1, Plcb4, Plcxd2, Pld1, Plekhg1, Plekhh1, Plod1, Plp2, Prkca, Psmb9, Ptar1, Ptgds, Ptger1, Pmp22,
Qdpr, Rab31, Rab44, Rad50, Recql5, Riiad1, Rassf4, Ripply2, Rnf13, Rnf152, Rttn, Scgn, Scn1a, Scrt2, Sema7a, SERPINB1, Serpinb7, Serpinf1, Sgo2a, Sh3bgrl2, Shcbp1, Sim1, Slc25a34, Slc38a2, Slc39a14,
Smarcd2, Snx19, Snx22, Sox15, Spata3, Spesp1, Stk24, Syt2, Taf4b, Taf5, Taf9b, Taok2, Tchp, Tektl1, Th, Tifa, Tigd2, Tmc7, Tmco1, Tmem121, Tmem126b, Tmem190, Tmem41b, Tmtc4, Tmx3,
Tnnt1, Tpcn2, Tpo, Trmu, Tsc22d3, Tshb, Ttbk2, Ttf2, Ttyh2, Tysnd1, Ube2u, Ufsp2, Ugt8a, Urod, Usp50, Vat1, Vsx2, Zcchc17, Zdhhc22, Zfhx4, Zfp182, Zfp30, Zfp521, ZNF251, ZNF804B
